Organism: Mus musculus (genes given as human orthologs)
Source: Harmonizome dataset MPO Gene-Phenotype Associations
Set type: phenotype
Association: gene-phenotype associations from phenotyping studies of knockout mice
Measurement: association by various assays depending on phenotype

Genes (23):
- AGL (amylo-alpha-1,6-glucosidase and 4-alpha-glucanotransferase)
- ASCC3 (activating signal cointegrator 1 complex subunit 3)
- BMP5 (bone morphogenetic protein 5)
- CCN3 (cellular communication network factor 3)
- ESR2 (estrogen receptor 2)
- FBN1 (fibrillin 1)
- FGF21 (fibroblast growth factor 21)
- FGFR3 (fibroblast growth factor receptor 3)
- HOXD11 (homeobox D11)
- LIMK2 (LIM domain kinase 2)
- LTA (lymphotoxin alpha)
- NPR3 (natriuretic peptide receptor 3)
- PTH1R (parathyroid hormone 1 receptor)
- PTPRE (protein tyrosine phosphatase receptor type E)
- SALL4 (spalt like transcription factor 4)
- SLC40A1 (solute carrier family 40 member 1)
- SLC5A1 (solute carrier family 5 member 1)
- SOCS2 (suppressor of cytokine signaling 2)
- SOST (sclerostin)
- SOX13 (SRY-box transcription factor 13)
- TNF (tumor necrosis factor)
- XIAP (X-linked inhibitor of apoptosis)
- ZBTB16 (zinc finger and BTB domain containing 16)

Set: increased length of long bones
greater end-to-end length of the several elongated bones of the extremities (Mammalian Phenotype Ontology, MP_0004695)
Link: http://www.informatics.jax.org/searches/Phat.cgi?id=MP:0004695
